Organism: Mus musculus
Source: Alliance of Genome Resources disease annotations
Evidence codes: IEA electronic annotation

Associated genes (1):
- Ncaph (non-SMC condensin I complex, subunit H): implicated via orthology, IEA based on NCAPH (Hsa)

Disease: primary autosomal recessive microcephaly 23
A primary autosomal recessive microcephaly that has material basis in homozygous mutation in the NCAPH gene on chromosome 2q11.
Identifier: DOID:0051034
Synonyms: MCPH23
Parent terms: is a autosomal recessive primary microcephaly
